# PC(22:4(7Z,10Z,13Z,16Z)/22:2(13Z,16Z))

Organism: Homo sapiens
Source: Harmonizome dataset HMDB Metabolites of Enzymes
Set type: metabolite
Association: protein-metabolite associations by manual literature curation
Measurement: association by literature curation

Genes (77):
- SGMS2 (sphingomyelin synthase 2)
- PLA2G2C (phospholipase A2 group IIC)
- PLA2G4C (phospholipase A2 group IVC)
- PLSCR3 (phospholipid scramblase 3)
- CLC (Charcot-Leyden crystal galectin)
- ATP10A (ATPase phospholipid transporting 10A (putative))
- LPCAT1 (lysophosphatidylcholine acyltransferase 1)
- LPCAT3 (lysophosphatidylcholine acyltransferase 3)
- PLA2G5 (phospholipase A2 group V)
- ATP8A2 (ATPase phospholipid transporting 8A2)
- PCYT1A (phosphate cytidylyltransferase 1A, choline)
- CHPT1 (choline phosphotransferase 1)
- ATP8A1 (ATPase phospholipid transporting 8A1)
- PLD3 (phospholipase D family member 3)
- PLA2G4B (phospholipase A2 group IVB)
- PLA2G10 (phospholipase A2 group X)
- BDH1 (3-hydroxybutyrate dehydrogenase 1)
- PLD2 (phospholipase D2)
- PLB1 (phospholipase B1)
- PLA2G2F (phospholipase A2 group IIF)
- ARFGAP1 (ARF GTPase activating protein 1)
- PLA2G1B (phospholipase A2 group IB)
- PLSCR4 (phospholipid scramblase 4)
- PLTP (phospholipid transfer protein)
- PLSCR5 (phospholipid scramblase family member 5)
- ATP11C (ATPase phospholipid transporting 11C (ATP11C blood group))
- PLA2G4D (phospholipase A2 group IVD)
- LPCAT2 (lysophosphatidylcholine acyltransferase 2)
- ATP11B (ATPase phospholipid transporting 11B (putative))
- CEPT1 (choline/ethanolamine phosphotransferase 1)
- PLD4 (phospholipase D family member 4)
- ATP11A (ATPase phospholipid transporting 11A)
- PITPNA (phosphatidylinositol transfer protein alpha)
- PITPNM1 (phosphatidylinositol transfer protein membrane associated 1)
- PLA2G12A (phospholipase A2 group XIIA)
- LCAT (lecithin-cholesterol acyltransferase)
- PEBP1 (phosphatidylethanolamine binding protein 1)
- ATP10D (ATPase phospholipid transporting 10D (putative))
- ABCB4 (ATP binding cassette subfamily B member 4)
- CHKA (choline kinase alpha)
- ATP8B1 (ATPase phospholipid transporting 8B1)
- APOA5 (apolipoprotein A5)
- ATP8B3 (ATPase phospholipid transporting 8B3)
- PLD1 (phospholipase D1)
- ATP8B4 (ATPase phospholipid transporting 8B4 (putative))
- PLD6 (phospholipase D family member 6)
- PLSCR1 (phospholipid scramblase 1)
- MOGAT2 (monoacylglycerol O-acyltransferase 2)
- PLSCR2 (phospholipid scramblase 2)
- PLA2G15 (phospholipase A2 group XV)
- PLA2G4E (phospholipase A2 group IVE)
- PITPNB (phosphatidylinositol transfer protein beta)
- PLA2G4A (phospholipase A2 group IVA)
- LYPLA2 (lysophospholipase 2)
- ATP8B2 (ATPase phospholipid transporting 8B2)
- SGMS1 (sphingomyelin synthase 1)
- PLA2G4F (phospholipase A2 group IVF)
- PLA2G12B (phospholipase A2 group XIIB)
- PEMT (phosphatidylethanolamine N-methyltransferase)
- LRAT (lecithin retinol acyltransferase)
- PTDSS1 (phosphatidylserine synthase 1)
- PITPNM2 (phosphatidylinositol transfer protein membrane associated 2)
- PITPNM3 (PITPNM family member 3)
- PLCD3 (phospholipase C delta 3)
- ATP9A (ATPase phospholipid transporting 9A)
- PLA2G3 (phospholipase A2 group III)
- ATP10B (ATPase phospholipid transporting 10B (putative))
- SCGB1A1 (secretoglobin family 1A member 1)
- PNPLA6 (patatin like domain 6, lysophospholipase)
- PLA2G6 (phospholipase A2 group VI)
- LYPLA1 (lysophospholipase 1)
- PLA2G2E (phospholipase A2 group IIE)
- PCTP (phosphatidylcholine transfer protein)
- PLA2G2A (phospholipase A2 group IIA)
- PLA2G2D (phospholipase A2 group IID)
- PCYT1B (phosphate cytidylyltransferase 1B, choline)
- PEBP4 (phosphatidylethanolamine binding protein 4)

Link: http://www.hmdb.ca/metabolites/HMDB08645
